adipocytokine
Homo sapiens, Harmonizome dataset GeneRIF Biological Term Annotations

Set type: biological term
Association: gene-biological term associations from literature-supported statements describing functions of genes
Measurement: association by literature curation

Genes (10):
ADIPOQ, FAAH, GHRL, ITLN1, LEPR, NR3C2, RBP4, RETN, SRGN, TFAP2B
